Organism: Homo sapiens
Source: Enrichr library COMPARTMENTS Curated 2025
Set type: proteins located in a subcellular compartment
Resource: https://compartments.jensenlab.org/Search

Genes (1000):
OVGP1, LRG1, RBFOX1, ITIH4, EXPH5, MON2, ABHD12, NISCH, PHETA1, GPR85, ABCA6, TM4SF20, TMEM35A, TMEM117, IFIT2, BLOC1S3, ARMH3, SPG21, RBM15B, HSD17B7, CCDC170, HTATIP2, DNASE1, GPR15, TOR1B,
CYTIP, CASD1, FNDC3A, RAB11FIP4, NCF4, PKN3, DEFA6, ARF4, PSMA5, BSCL2, PIGF, LARGE1, RIN3, BARX2, SUMF1, CYP4F2, ACER3, PRICKLE1, ARPC5, RELCH, LPCAT1, ALG11, SNX7, ACTL9, RNF167,
ANKRD13B, CERKL, SCARA3, HOOK2, CCDC25, S100A1, ASAH2, SLC31A2, LOXL2, SRD5A3, FTH1, ANXA6, TMPO, GATA6, SCRN1, FOXRED2, DNM1, AGAP2, NR3C2, JMJD8, SRC, ANO9, ACSBG1, DNAJC18, ARFIP1,
PML, PUM3, CEP131, PHB1, UFD1, ABCD1, SGK1, DIPK2A, NLRP5, IFI27, FUT9, LSG1, MINDY4, EMC6, GRIN2D, TMEM41B, PIK3R4, DHRS2, ARL3, GKN1, P4HA1, CLEC16A, PDZD8, CLSTN3, GPR135,
GPR62, PLA2G3, USP19, TUNAR, PATE4, PCK1, TMEM167B, TMEM14A, SLC37A3, NANOS3, LHCGR, IL4I1, UBXN4, PEX3, BAIAP3, COLGALT1, COL5A3, CLEC2D, DAOA, PIP4P2, CRHR1, VMA22, KCNK16, APBB2, NBAS,
RASGRF2, OR51E2, MAPKAP1, KPNB1, FRMPD3, VPS36, PIEZO1, SAYSD1, LAMTOR1, NCLN, USP17L2, PLD3, XPO7, CEP83, PAQR4, SLC16A13, MYO6, POFUT1, TMEM67, PXYLP1, GPR108, HPN, FNBP1, CYP2C18, BRCA2,
LRGUK, PMEPA1, P3H4, STOM, REP15, MMP16, SNX8, MAD1L1, STAM, SPAAR, MINK1, CSNK1D, SERPINB3, MS4A3, OTULINL, ABCB6, VPS51, MYC, SLC30A9, CYP4F22, OTOF, SPRR2A, PRL, WDR11, LTC4S,
C2CD2L, DHRS7, TMC8, CDIP1, PARD3B, SCARB2, PIGY, RAN, SLC27A5, ATRAID, WDR81, RAPGEF2, SPRR2B, MARCHF3, SENP2, SNX30, TCIRG1, HAS2, LGR5, SLC39A4, BCL2L14, PRMT5, DUOXA1, SYTL2, FBXW8,
CTSE, ABCB9, TRIP11, FLT1, KRTDAP, PIGT, PRSS57, CLN5, WASHC2A, EMP2, PTP4A2, LAPTM4B, PGAP2, PANX1, LEPROT, TGM4, MON1A, TMEM87A, MCM3AP, FGFR2, DNAJC10, ENY2, RTN1, RHBDF1, RNF26,
RAB11FIP2, GOLT1A, RFTN1, UBA5, MARCHF9, PRTN3, ENTR1, CLASP1, EMC10, CRABP2, RAB39B, MAP2K2, DOLK, GDNF, SIGMAR1, TMEM94, ZFYVE9, APP, DLG1, BNIP2, LIPF, IQGAP1, SMAD3, GLYATL2, ARF6,
ATP1A3, CTDNEP1, GABRA2, TMEM100, SLC17A3, SPPL2A, RHOF, TNMD, HPS5, SLC10A7, RFFL, DUSP2, SRP72, CARTPT, DNAAF6, MITD1, S100A11, UGT3A1, SEPHS1, GNAS, B4GALNT3, TLR6, HSD17B2, SYBU, SIRT6,
FCMR, CCDC78, CCZ1B, PSMF1, ASAP2, LOC102724197, TMEM178A, MARCHF4, TUBGCP4, AKAP5, FES, ADRA1B, VAMP8, SLC27A2, STRN3, ATXN2, CLN8, GRAMD1A, ENPP7, OLA1, COPS5, VLDLR, TMX2, RDH5, SERPINA5,
G6PC3, BLTP3A, TNFRSF17, SNX9, HTRA2, TOM1L1, CLEC18B, TPT1, HS3ST3A1, TRIP10, HSPA13, HTN1, DEFA4, MCF2L, SCD5, EPHA4, LMO7, ACRV1, ATG16L1, AQP11, EPC1, ZDHHC4, TLR1, SLC9A3, YWHAE,
FGD5, KIF1B, ATP6V0A1, DYNAP, CABP7, OSBPL8, PLPP6, DYNC1LI1, STARD3, SLC5A7, RETREG3, CD274, PFKL, SDR16C5, SGK3, ABCA12, TMEM63B, CUL7, WNT3A, FGFR4, ANO7, ACER2, F13A1, NEU4, OCA2,
CAMLG, ATP13A3, SLC9A5, ECPAS, ATP6V1A, ITPRIP, CAPN2, SNX17, NHLRC1, FXR1, VPS50, PLPP2, CDC42EP4, TXLNG, EGF, SPINK5, CDK2, CBLIF, PIP4P1, ANXA8L1, LYSET, CLEC18C, DRAM2, PDCD10, TNIK,
PIP5K1C, PRDX3, SLC35D4, ITGA8, HACL2, TMTC3, ANXA3, MMP27, AGBL4, ESYT2, STAU2, CEP57, CYP4Z1, WNT4, THSD1, CCDC62, GSAP, CREB3L4, DYM, CNIH3, TIMM50, MPHOSPH9, SLC30A10, CDH15, MAJIN,
TRIM13, ST8SIA2, PARP11, MAL2, HAS3, PPFIA3, F8A1, ZDHHC1, VPS28, CLEC18A, ACTR1B, CLTCL1, DENND6A, UGCG, PCID2, SPX, MAPK8IP1, FCGR2A, IGFBP1, WTAP, TMEM147, PRCD, MTMR6, TMEM86A, UFSP2,
SEPTIN14, PIGV, HMOX1, SMIM14, ST6GALNAC1, CETN3, FADS2, LRRC8E, ASB11, ARRDC3, TMEM68, TCP11, PXDN, CAV3, TNPO3, ABCA2, FFAR4, EMC7, MTM1, LMTK2, LACC1, CHSY3, ANKRD13A, SLC15A4, FAM8A1,
TAAR1, RIPOR1, BROX, DAGLA, MINAR2, FAM20B, VASH1, LACRT, TMED1, APPL1, EPHA5, SNF8, BNIP3L, SPPL3, TNNC1, SEPTIN5, GARIN4, POLA1, ZFAND2B, S100A6, CXADR, ARRDC4, MYO18A, ABCA8, TMEM163,
DDHD2, TIRAP, RHEB, IFITM2, SLC35G1, ABCC12, FLVCR2, UBAC2, DUOX2, MAP2K1, DUOX1, DSC3, TRAK1, CD164, VHL, TMTC4, ATG9A, LUM, TMEM127, VPS37B, FAM91A1, PON3, PARM1, TMEM238L, CD320,
WDR83OS, MFGE8, ANXA11, FAM174B, CLIC5, DENND4B, WNT5A, CALCRL, XBP1, TMEM9, MYO1B, SDF2L1, RPS3, SRI, SERPINE2, PLA2G4B, KCNG3, UBE2G2, SMAD1, DERL2, PSMD3, CGRRF1, ST3GAL2, PRSS50, METTL9,
TSC2, TECRL, HCK, BLOC1S6, NMNAT2, KLHL12, ATP8A2, CYP7A1, SPPL2C, ZDHHC22, THY1, CXCR4, GBP1, TUBG1, SLC30A5, REPS1, CDH2, TBC1D2B, STIMATE, LRPPRC, ACKR3, NELL1, CD109, PRSS37, DCSTAMP,
PAFAH1B1, GPC1, OR2A4, TBC1D16, SLC26A11, UGT2B28, TMEM18, LDAF1, MUC17, EZR, ADRB1, CABP1, TMEM120A, KNL1, NUS1, FLOT1, VCAM1, RAB15, DDX18, GALT, CYP4V2, SLC38A9, UBE2Z, ARFGAP3, ABCA4,
CORO1C, KLHL14, SLCO1B1, MGLL, SLC46A1, MLANA, RAP1GAP, SPACA7, ZFYVE26, TIMP3, GRAP2, DGKD, RPE65, HSD11B1, ANP32A, TNFRSF10A, LAPTM4A, VPS25, SNX13, HLA-DMA, TMEM167A, APEX1, AMFR, CDAN1, GCHFR,
PRSS16, MTMR9, TREX1, LDAH, STC2, LYSMD3, CTSK, SLC26A9, MAD2L1, ABCF1, AP5M1, KCNRG, AGA, SPAST, RNF43, TMEM59, RAP2A, EEA1, GPAT3, VPS13C, FLOT2, POMGNT1, DPY19L3, RAPGEF1, TNFAIP1,
TMEM260, COPS4, ZNF354C, MARCHF5, VPS54, CT55, CCR5, PDCD6, FGFRL1, CARMIL2, ALOX5AP, TM6SF2, TYRP1, NEDD4, VAPB, ABHD17A, ARCN1, SCAMP2, TRPM4, TMEM9B, VOPP1, EMC3, TRAPPC1, ATP10A, PKP1,
ACKR1, TMPRSS4, MBLAC2, CHST10, CARMIL1, DNER, DYNLT4, TMEM175, ATP10D, DEFB1, FERMT3, NDUFC2, WNT7A, MALL, ZPBP, RNF125, ZFYVE28, SPINK2, TFG, SNX14, DENND5A, KCNJ18, TMEM208, SPPL2B, TMEM174,
ITSN1, CYLC1, PANX3, FKBP10, TYRO3, PLK3, SLC26A7, PIGB, CBL, STARD3NL, AVEN, F8A3, RIC3, KLHL41, AVL9, MPDU1, LAPTM5, SNX11, RCE1, HADHB, MAGEL2, SPATA16, PHETA2, ACO1, RAB34,
KSR1, ABCA3, TXNDC8, ESR1, ARL8A, ESYT3, ABCD4, YES1, HEPACAM2, GHITM, AIFM2, UBQLN1, CYP2A7, NEU3, SMIM22, WDR91, SRP14, SLC16A11, GALNS, HEXA, AGRP, LMBRD1, RDH11, NOMO2, SLC22A5,
APOLD1, SLC31A1, SLC5A1, FZD7, MRC1, AADAC, ZNRF4, TNFRSF1A, BLOC1S5, LZTR1, DNAJC16, ADAMTS5, HLA-DMB, SULF2, DGKH, LIPG, HFE, EGFR, PEX16, HIP1R, EI24, CNST, SLC6A4, LY96, RMC1,
FUT6, PARP1, NUP93, ZDHHC9, CALN1, GRID1, RXYLT1, G6PC1, ABL1, ACTL7A, TPCN2, LYPLA1, ARTN, CTNS, KCNK6, KIF16B, EIPR1, SLC22A13, SELENOF, EMC1, MACF1, VRK1, PGAP1, THBS2, MICAL1,
RET, SPHK1, CPEB4, SNX4, BIRC7, SELENON, MMD2, FNDC4, INPP5K, GRAMD2A, SEC22C, FRS2, GRM6, ENO1, PKDCC, DUSP28, KCNH1, SERAC1, CDK5RAP2, NAA60, CP, SET, DAB2, RAB10, SMIM30,
SLC37A1, S1PR1, COMMD9, ERBB2, PTPN2, CASC3, CETN2, GPR143, EMC4, DCTN1, PKN1, POLK, HMGCLL1, RHOB, DERL3, GRB2, RCN3, MICALL1, MTMR4, DENND10, GLIPR2, SCYL1, WDFY2, TRPM1, CRYZL1,
FOS, SLC67A1, BCL2L10, LRRTM1, WHAMM, TM9SF4, NOTCH3, APOO, TMEM170A, APBA1, PEF1, RUBCN, XXYLT1, FCHO2, EIF5AL1, TRIM27, CERS3, DYNC1I1, GPR61, PROM1, RANBP2, PIK3C2A, LPCAT3, SDE2, GTF3C3,
VPS26A, MX2, MYRF, RABGAP1L, RAP1GDS1, HIP1, SLC37A2, ASAP1, RPS27A, XK, USP8, SPACA4, GPER1, SCAMP5, TMEM184A, TGFBR1, LMBR1, ARMC10, PNLDC1, SMPD1, TMEM203, BCL9, DTL, CCDC88A, SC5D,
AGL, EXOC8, SLC30A1, PNKD, ASGR2, SECTM1, NDRG1, PRSS23, MFSD8, ENTREP1, FIBP, VCAN, TANGO2, IGFBP4, PPP1R21, PLPP3, TXNDC16, GUSB, ALS2, PARK7, RNF19B, IFITM3, RPL4, TMBIM4, ZDHHC5,
NPC1, TSPAN32, DYNC2H1, MOB4, FCER1G, CBY1, BLTP3B, BIRC6, NRBP1, SOAT2, NTS, SDF2, MON1B, TPD52, ARHGAP26, KERA, APOL2, NME1, NHERF1, PTPN23, GALNT1, CFAP65, SCAP, STIM2, VPS41,
CPA4, C3AR1, TMEM115, DLC1, HPS4, MAPK15, TUBA1A, ZFYVE21, PDE4DIP, ITM2C, ADRA1A, MTA1, RND3, ZG16, LMBR1L, EMC2, CYBC1, SMAD6, ACE, MBOAT2, CCDC32, PINK1, CERS2, IQCF1, ACD,
SLC39A9, ELOVL4, DHRS9, SLC17A6, KCNK12, NCSTN, ITPKB, KIR2DL4, AP5S1, CABP2, RNFT1, PGAP4, ARHGAP10, ANKRD44, DUOXA2, ESYT1, GHDC, TXNL4A, PGAP3, CMA1, CCAR1, SIL1, CCND2, DHX37, SLC39A14,
KIAA0319, SNX16, PDCL3, LPAR1, SLC35F1, GLIPR1, CLIC1, OBSL1, AUP1, STK26, ENTPD2, SLC35A5, PIP5K1B, SLC37A4, TMEM39A, WDFY3, MCOLN1, RNF11, MREG, NCALD, RHOC, DNASE1L3, F8A2, GOLPH3, DMXL2

Gene set: ENDOMEMBRANE SYSTEM
